Transcription factor: MXD1 (MAX dimerization protein 1)
Species: Homo sapiens
Database: TransmiR v3, ChIP-seq

Level 1: binding at a predicted promoter (85):
- hsa-mir-10392
- hsa-mir-10394
- hsa-mir-10395
- hsa-mir-10396a
- hsa-mir-10397
- hsa-mir-10400
- hsa-mir-106b
- hsa-mir-1179
- hsa-mir-1180
- hsa-mir-1183
- hsa-mir-12122
- hsa-mir-12136
- hsa-mir-1227
- hsa-mir-1234
- hsa-mir-1289-1
- hsa-mir-1301
- hsa-mir-1302-10
- hsa-mir-1302-3
- hsa-mir-153-1
- hsa-mir-21
- hsa-mir-23b
- hsa-mir-24-1
- hsa-mir-2467
- hsa-mir-25
- hsa-mir-26a-1
- hsa-mir-27b
- hsa-mir-3180-4
- hsa-mir-335
- hsa-mir-339
- hsa-mir-33b
- hsa-mir-3648-2
- hsa-mir-3677
- hsa-mir-3680-2
- hsa-mir-3912
- hsa-mir-3913-1
- hsa-mir-3913-2
- hsa-mir-3921
- hsa-mir-4440
- hsa-mir-4441
- hsa-mir-4479
- hsa-mir-4520-2
- hsa-mir-4633
- hsa-mir-4638
- hsa-mir-4647
- hsa-mir-4656
- hsa-mir-4659a
- hsa-mir-4660
- hsa-mir-4712
- hsa-mir-4746
- hsa-mir-4751
- hsa-mir-4754
- hsa-mir-4793
- hsa-mir-486-1
- hsa-mir-5004
- hsa-mir-5088
- hsa-mir-5189
- hsa-mir-548f-3
- hsa-mir-550a-3
- hsa-mir-564
- hsa-mir-5687
- hsa-mir-5787
- hsa-mir-6081
- hsa-mir-626
- hsa-mir-6501
- hsa-mir-664b
- hsa-mir-6724-3
- hsa-mir-6728
- hsa-mir-6752
- hsa-mir-6753
- hsa-mir-6754
- hsa-mir-6762
- hsa-mir-6777
- hsa-mir-6789
- hsa-mir-6825
- hsa-mir-6835
- hsa-mir-6859-2
- hsa-mir-7-2
- hsa-mir-7-3
- hsa-mir-7112
- hsa-mir-7705
- hsa-mir-7976
- hsa-mir-8055
- hsa-mir-93
- hsa-mir-940
- hsa-mir-942

Level 2: binding at a promoter supported by high-throughput data (116):
- hsa-let-7a-1
- hsa-let-7d
- hsa-let-7f-1
- hsa-mir-101-2
- hsa-mir-1226
- hsa-mir-1236
- hsa-mir-1253
- hsa-mir-1278
- hsa-mir-1292
- hsa-mir-1307
- hsa-mir-130b
- hsa-mir-1322
- hsa-mir-1825
- hsa-mir-1914
- hsa-mir-2277
- hsa-mir-2278
- hsa-mir-2909
- hsa-mir-301b
- hsa-mir-3115
- hsa-mir-3121
- hsa-mir-3130-2
- hsa-mir-3146
- hsa-mir-3150a
- hsa-mir-3163
- hsa-mir-320a
- hsa-mir-340
- hsa-mir-3614
- hsa-mir-3651
- hsa-mir-3657
- hsa-mir-3680-1
- hsa-mir-3691
- hsa-mir-3916
- hsa-mir-3939
- hsa-mir-3942
- hsa-mir-4258
- hsa-mir-4263
- hsa-mir-4448
- hsa-mir-4485
- hsa-mir-4503
- hsa-mir-4504
- hsa-mir-4512
- hsa-mir-4519
- hsa-mir-4644
- hsa-mir-4665
- hsa-mir-4721
- hsa-mir-4730
- hsa-mir-4742
- hsa-mir-4755
- hsa-mir-4765
- hsa-mir-4771-2
- hsa-mir-4774
- hsa-mir-4779
- hsa-mir-4782
- hsa-mir-4786
- hsa-mir-499a
- hsa-mir-5000
- hsa-mir-5001
- hsa-mir-5009
- hsa-mir-5089
- hsa-mir-5094
- hsa-mir-548ar
- hsa-mir-550a-1
- hsa-mir-558
- hsa-mir-562
- hsa-mir-567
- hsa-mir-579
- hsa-mir-590
- hsa-mir-591
- hsa-mir-593
- hsa-mir-6070
- hsa-mir-609
- hsa-mir-6124
- hsa-mir-628
- hsa-mir-635
- hsa-mir-636
- hsa-mir-640
- hsa-mir-647
- hsa-mir-6511b-2
- hsa-mir-6512
- hsa-mir-6516
- hsa-mir-671
- hsa-mir-6729
- hsa-mir-6733
- hsa-mir-6739
- hsa-mir-6758
- hsa-mir-6776
- hsa-mir-6778
- hsa-mir-6780a
- hsa-mir-6783
- hsa-mir-6812
- hsa-mir-6816
- hsa-mir-6834
- hsa-mir-6844
- hsa-mir-6849
- hsa-mir-6851
- hsa-mir-6852
- hsa-mir-6853
- hsa-mir-6859-3
- hsa-mir-6862-1
- hsa-mir-6862-2
- hsa-mir-6866
- hsa-mir-6873
- hsa-mir-6889
- hsa-mir-7106
- hsa-mir-7109
- hsa-mir-7110
- hsa-mir-7111
- hsa-mir-762
- hsa-mir-8077
- hsa-mir-877
- hsa-mir-939
- hsa-mir-941-1
- hsa-mir-941-2
- hsa-mir-941-3
- hsa-mir-941-4
- hsa-mir-941-5
